Compound: VARLITINIB
Species: Homo sapiens
Database: Probes & Drugs

Targets (7):
- EGFR (epidermal growth factor receptor): inhibitor, modulator; biochemical pActivity 8.15; drug target
- ERBB2 (erb-b2 receptor tyrosine kinase 2): inhibitor, modulator; biochemical pActivity 8.7
- ERBB4 (erb-b2 receptor tyrosine kinase 4): biochemical pActivity 8.4
- FECH (ferrochelatase): biochemical pActivity 4.12
- RIPK2 (receptor interacting serine/threonine kinase 2): biochemical pActivity 6.09
- RIPK3 (receptor interacting serine/threonine kinase 3): biochemical pActivity 7.06
- YES1 (YES proto-oncogene 1, Src family tyrosine kinase): biochemical pActivity 6.49
